Organism: Canis lupus familiaris
Source: Gene Ontology annotations
Aspect: biological process
Evidence codes: IEA electronic annotation

Genes annotated directly (1):
- SNCA (synuclein alpha): involved in, IEA

GO term: regulation of norepinephrine uptake
Any process that modulates the frequency, rate or extent of the directed movement of the neurotransmitter norepinephrine into a cell.
Identifier: GO:0051621
Synonyms: regulation of levarterenol uptake; regulation of noradrenaline uptake; regulation of norepinephrine import
Parent terms: is a regulation of transport
Regulates: regulates norepinephrine uptake
Child terms with annotated genes: negative regulation of norepinephrine uptake (1)
